GO term: CARD8 inflammasome complex assembly
Species: Mus musculus
Database: Gene Ontology annotations
Description: The aggregation, arrangement and bonding together of a set of components to form a CARD8 inflammasome complex.
Identifier: GO:0140633
Parent terms: is a canonical inflammasome complex assembly
Aspect: biological process
Evidence codes: ISO sequence orthology

Genes annotated directly: acts upstream of or within, ISO (4):
- Dpp8 (dipeptidylpeptidase 8)
- Dpp9 (dipeptidylpeptidase 9)
- Pepd (peptidase D)
- Xpnpep1 (X-prolyl aminopeptidase (aminopeptidase P) 1, soluble)
